positive regulation of protein kinase C signaling
Bos taurus, Gene Ontology annotations

Any process that increases the frequency, rate, or extent of a series of reactions, mediated by the intracellular serine/threonine kinase protein kinase C, which occurs as a result of a single trigger reaction or compound.

Identifier: GO:0090037
Synonyms: positive regulation of protein kinase C signalling cascade
Parent terms: is a regulation of protein kinase C signaling; is a positive regulation of intracellular signal transduction
Regulates: positively regulates protein kinase C signaling
Aspect: biological process
Evidence codes: IEA electronic annotation

Genes annotated directly (3):
- EGFR (epidermal growth factor receptor): involved in, IEA
- CD40 (CD40 molecule): involved in, IEA
- DGKQ (diacylglycerol kinase theta): involved in, IEA
